SCARNA27 (Homo sapiens): relations recorded in curated interaction databases

SCARNA27 interacts with SHMT2 (BioGRID) [PMID 22658674].